porphyrin-containing compound biosynthetic process
Homo sapiens, Harmonizome dataset GO Biological Process Annotations 2025

The chemical reactions and pathways resulting in the formation of any member of a large group of derivatives or analogs of porphyrin. Porphyrin consists of a ring of four pyrrole nuclei linked each to the next at their alpha positions through a methine group. (Gene Ontology, GO_0006779)

Link: http://amigo.geneontology.org/amigo/term/GO:0006779
Set type: biological process
Association: gene-biological process associations from curated gene annotations
Measurement: association by literature curation

Genes (22):
- COX10 (cytochrome c oxidase assembly factor heme A:farnesyltransferase COX10)
- ALAS1 (5'-aminolevulinate synthase 1)
- PPOX (protoporphyrinogen oxidase)
- ALAS2 (5'-aminolevulinate synthase 2)
- CPOX (coproporphyrinogen oxidase)
- HMBS (hydroxymethylbilane synthase)
- RSAD1 (radical S-adenosyl methionine domain containing 1)
- ALAD (aminolevulinate dehydratase)
- NFE2L1 (NFE2 like bZIP transcription factor 1)
- ABCB10 (ATP binding cassette subfamily B member 10)
- FLVCR1 (FLVCR choline and heme transporter 1)
- UROD (uroporphyrinogen decarboxylase)
- ABCB6 (ATP binding cassette subfamily B member 6 (LAN blood group))
- FXN (frataxin)
- TSPO (translocator protein)
- SUCLA2 (succinate-CoA ligase ADP-forming subunit beta)
- UROS (uroporphyrinogen III synthase)
- PGRMC1 (progesterone receptor membrane component 1)
- FECH (ferrochelatase)
- ATP5IF1 (ATP synthase inhibitory factor subunit 1)
- COX15 (cytochrome c oxidase assembly factor COX15)
- SLC25A38 (solute carrier family 25 member 38)
